regulation of glomerular mesangial cell proliferation
Bos taurus, Gene Ontology annotations

Any process that modulates the frequency, rate or extent of glomerular mesangial cell proliferation.

Identifier: GO:0072124
Parent terms: is a regulation of cell population proliferation
Regulates: regulates glomerular mesangial cell proliferation
Child terms with annotated genes: negative regulation of glomerular mesangial cell proliferation (2); positive regulation of glomerular mesangial cell proliferation (2); regulation of metanephric glomerular mesangial cell proliferation (1)
Aspect: biological process
Evidence codes: ISS sequence or structural similarity

Shown not to apply (1):
- PDGFA (platelet derived growth factor subunit A): involved in, ISS

Further genes annotated to more specific terms (4):
IL6R BMP4 EGR1 BMP7
